TENM1 (Homo sapiens): relations recorded in MSigDB transcription factor motif sets

TENM1 has its expression controlled by CDC5L; FOXA1; FOXA2; FOXD1; FOXF2; FOXO1; FOXO3; HAND1; HNF1A; LEF1; MAX; MYC; PDX1; PITX2; POU1F1; POU2F1; POU3F2; POU6F1; YY1; ZHX2; ZIC2.